Organism: Rattus norvegicus
Source: Alliance of Genome Resources disease annotations
Evidence codes: IEA electronic annotation

Associated genes (2):
- Isca2 (iron-sulfur cluster assembly 2): implicated via orthology, IEA based on ISCA2 (Hsa)
- Isca2-ps1 (iron-sulfur cluster assembly 2, pseudogene 1): implicated via orthology, IEA based on ISCA2 (Hsa)

Disease: multiple mitochondrial dysfunctions syndrome 4
A multiple mitochondrial dysfunctions syndrome that is characterized by normal development for the first months of life, followed by progressive loss of motor and social skills with hypotonia, spasticity, and nystagmus, resulting in death in early childhood, and has material basis in autosomal recessive inheritance of homozygous or compound heterozygous mutation in the iron-sulfur cluster assembly 2 gene on chromosome 14q24.
Identifier: DOID:0080136
Synonyms: ISCA2-related condition; MMDS4
Parent terms: is a autosomal recessive disease; is a multiple mitochondrial dysfunctions syndrome
